Organism: Candida dubliniensis CD36
Source: Gene Ontology annotations
Aspect: biological process
Evidence codes: IEA electronic annotation

Genes annotated directly (3):
- STE3 (Ste3p): acts upstream of or within, IEA
- RAS1 (Ras family GTPase): acts upstream of or within, IEA
- MDS3 (Mds3p): acts upstream of or within, IEA

GO term: pheromone response MAPK cascade
A MAPK cascade containing at least the Fus3 MAP kinase. It starts with the activation of Ste20, a MAP4K, which activates Ste11, a MAP3K, which in turn activate Ste7, a MAP2K, which activates Fus3. The kinases in each tier phosphorylate and activate the kinases in the downstream tier. This MAPK cascade is triggered by a pheromone activating its G protein-coupled receptor, and results in cellular responses that lead to conjugation with cellular fusion.
Identifier: GO:0071507
Synonyms: conjugation with cellular fusion, MAPKKK cascade; MAPK cascade involved in conjugation with cellular fusion; MAPKKK cascade involved in conjugation with cellular fusion
Parent terms: is a MAPK cascade; part of conjugation with cellular fusion
